Gene set: Natural Killer cell:Kidney
Species: Homo sapiens
Database: Enrichr library CellMarker Augmented 2021
Set type: marker genes of a cell type
Resource: http://biocc.hrbmu.edu.cn/CellMarker/

Genes (10):
XCL1, NCAM1, KLRB1, XCL2, KIR2DL3, CD160, KLRD1, PRF1, FCGR3A, NKG7
